increased KLRG1-positive NK cell number
Mus musculus, Mouse Genome Informatics, Mammalian Phenotype annotations of single-gene genotypes

increase in the number of KLRG1 positive NK cells that represent a maturation subset of NK cells and is linked to NK cell proliferation

Identifier: MP:0012767
Parent terms: is a increased NK cell number; is a abnormal KLRG1-positive NK cell number

Genes whose perturbation gives this phenotype (7):
- Arhgef1 (Rho guanine nucleotide exchange factor 1): Arhgef1<tm1a(EUCOMM)Wtsi>/Arhgef1<tm1a(EUCOMM)Wtsi>
- Bach2 (BTB and CNC homology, basic leucine zipper transcription factor 2): Bach2<tm1a(EUCOMM)Wtsi>/Bach2<tm1a(EUCOMM)Wtsi>
- Clpp (caseinolytic mitochondrial matrix peptidase proteolytic subunit): Clpp<tm1a(EUCOMM)Wtsi>/Clpp<tm1a(EUCOMM)Wtsi>
- Cog6 (component of oligomeric golgi complex 6): Cog6<tm1a(EUCOMM)Wtsi>/Cog6<tm1a(EUCOMM)Wtsi>
- Fbxw26 (F-box and WD-40 domain protein 26): Fbxw26<tm1b(KOMP)Wtsi>/Fbxw26<tm1b(KOMP)Wtsi>
- Ncf2 (neutrophil cytosolic factor 2): Ncf2<tm1a(EUCOMM)Wtsi>/Ncf2<tm1a(EUCOMM)Wtsi>
- Tmem127 (transmembrane protein 127): Tmem127<tm1(KOMP)Wtsi>/Tmem127<tm1(KOMP)Wtsi>
